Organism: Bos taurus
Source: Gene Ontology annotations
Aspect: biological process
Evidence codes: IEA electronic annotation; ISS sequence or structural similarity

Genes annotated directly (4):
- APLF (aprataxin and PNKP like factor): involved in, ISS
- EMP2 (epithelial membrane protein 2): involved in, ISS
- SOD1 (superoxide dismutase 1): involved in, ISS
- TPPP3 (tubulin polymerization promoting protein family member 3): involved in, ISS; IEA

Further genes annotated to more specific terms (3):
- SMAD2 (SMAD family member 2)
- SMAD3 (SMAD family member 3)
- MMP2 (matrix metallopeptidase 2)

GO term: embryo implantation
Attachment of the blastocyst to the uterine lining.
Identifier: GO:0007566
Synonyms: blastocyst implantation
Parent terms: is a reproductive process; part of multicellular organism development; part of female pregnancy
Child terms with annotated genes: trophoblast cell migration (3)
